TG(20:3(5Z,8Z,11Z)/14:1(9Z)/20:4(8Z,11Z,14Z,17Z))
Homo sapiens, Harmonizome dataset HMDB Metabolites of Enzymes

Link: http://www.hmdb.ca/metabolites/HMDB51008
Set type: metabolite
Association: protein-metabolite associations by manual literature curation
Measurement: association by literature curation

Genes (34):
APOA5, LIPA, CEL, PNLIPRP1, CPT1B, APOE, CPT1A, CETP, MOGAT2, PNPLA3, CD36, APOA4, P4HB, LPL, PNLIP, MGLL, APOA1, LIPE, PNPLA4, APOB, DGAT1, CES1, MOGAT3, LIPC, LIPF,
SLC27A1, MOGAT1, PLB1, PNLIPRP2, LIPG, APOC3, DGAT2, MTTP, CPT2
